Organism: Homo sapiens
Source: ChEA3 tissue library, ovary
Content: genes co-expressed with the factor in samples of this tissue

Co-expressed genes (300):
KIAA1143 ZNF92 ZUP1 DORIP1 HSPA14 ZNF849P TBC1D19 OCLM MSANTD4 SEPTIN14P12 RP11-481A20.10 CPLANE1 CTD-2083E4.5 RP3-405J10.5 RMI1 PDCL3P4 AC124914.3 RAB41 CNOT6LP1 HDAC2 DYNLT2 RPL21P32 OR7E117P HNRNPA1P11 IL6STP1
ETF1P1 HORMAD1 BTBD10P2 AC005776.1 RPL12P14 CTAGE11P E2F6P4 RP11-18B3.3 RP3-415N12.1 RP11-317B7.2 THAP12P2 POLR3C HIGD1C VN1R81P RP11-42O15.2 RP11-310H4.6 AGGF1P3 RP11-359H18.2 RPL5P18 AP000866.1 FAM133CP RP11-2G17.1 RP11-5A11.2 AL121657.4 RP11-107K17.2
RP11-102M11.1 HNRNPA1P73 NEIL3 CBX3P5 IL33R NPM1P28 AC092106.1 ZNF736P8Y AC006328.1 AC012005.2 BNIP3P29 HNRNPCP8 RP11-302F12.2 MTND1P34 CTA-415G2.2 COX6CP8 AC105402.2 USP46 RP11-332O19.2 SETP22 RP13-93L13.1 SETP11 HNRNPKP3 PPATP1 ZNF281
MTND2P40 AC139103.1 RPS13P2 RPS10P3 FARSBP1 MTCO3P17 RP11-1217F2.9 GPX1P2 RP11-729L2.2 TMX2P1 RP11-484D2.3 TERF1P1 ZFP30 UBTFL9 HNRNPA1P37 RP11-56B16.2 TYW3 CTAGE16P TLK1P1 MTA3 RP11-204E4.4 RPL12P4 AC023128.2 SETP14 RP11-365D23.4
CYP3A7-CYP3A51P RP11-27I1.4 FANCB HNRNPA1P36 LSMEM1 ZCCHC9 AC138517.6 RP11-257I8.1 AC007326.9 ETV3L OR4A14P BRCC3 RP11-365O16.5 ZNF391 RPS4XP1 KRTAP4-1 TBC1D12 GSX2 AC126544.4 RPL17P26 UCHL5 ZNF507 CLCN5 RP11-1074O12.1 KIF5B
ANKRD12 RP11-927P21.5 PARD3 MTND4LP5 HNRNPCP7 USP9YP21 HNRNPA1P13 CDCA3 HNRNPA1P43 MED7 RP11-252O18.3 RPL21P129 IMMP1LP1 MTND4P13 SEL1L2 TTC21B SLC25A52 KATNA1 SETP3 ANAPC4 DUTP2 PIGB RPL5P17 ERMN CALM2P4
RPL31P58 OTUD3 AC009963.6 KRABD2 RP11-382H24.2 GMEB1 RPL31P7 PHF6 HNRNPA3P8 RP11-478B9.3 HSPA8P11 LDHBP2 KIF2A CTD-2542C24.14 SLC9A7 TOMM20L ZNF137P MED21 CCDC30 ZKSCAN8P1 RPL21P127 SCG3 RP6-24A23.6 NTSR2 OR7E33P
CHUK RPL17P20 CASP8AP2 LRR1 RP11-22B10.3 RPS3AP39 DCAF13P3 ATRX CEP44 GPR19 RPS15AP10 ZBTB26 USP45 RP11-193I22.2 MPHOSPH8 CCSAP TAS2R19 SETP20 RP11-561N12.2 HSP90B3P ZNF285 RP11-744D14.1 HNRNPDP1 ZNF37A EIF2S2P2
CTC-463N11.1 DNAJC27 ZC3H15 NPM1P48 NDUFB9P2 LGI2 SAP30 CDK20 EHBP1 ZNF729 CCDC14 RP11-474L11.5 DCLRE1A AADAT ASTE1 TAS2R63P ZNF85 C1QL3 CENPI RP11-616M17.1 B3GAT2 PFN1P2 CSGALNACT2 HNRNPA1P12 VSX2
RP11-58A17.2 FZD4 DDX50 WDR35 IKZF2 NOL8 RHOXF2B RP11-531F16.3 MTND4P26 MASTL LARP1B DPY19L2 ABCA11P ZNF699 AMD1P3 AC004019.10 UBE2V1P2 KTN1 NOTCH2NLA SLF1 PAXBP1 RP11-1217F2.22 NF1P12 SLC16A6P1 CAPN7
ZC3H7A GPR171 DCTN6 RBM26 SMARCAD1 WDR44 SETP21 NKAPP1 N4BP2 UBE3A RP11-557F20.2 BAZ2B CEP162 RPS3AP46 RPL12P17 APIP DDX27 MIOS COA1 WNK3 FASTKD1 PCYOX1 PSMD10P1 KDM6A MCTP1
SETP5 RP4-714D9.4 UBXN4 EEF1A1P31 ZNF44 RP11-382N13.1 PSMD5 TRMT1L NDE1 RP11-488L18.4 RFWD3 RPL12P33 ZNF98 ZNF107 KIF23 YTHDC2 DDX3Y KCNK2 RPL7AP34 TMEM178A RP11-446E9.1 SPIN2B FANCL TMEM263 UBTD2

Transcription factor: ZNF182 (zinc finger protein 182)
